# SN-VTR CALB1 Dopa, allen brain

Organism: Homo sapiens
Source: Human Reference Atlas ASCT+B tables
Organ: allen brain
References: https://doi.org/10.64898/2025.12.15.694536

Gene markers (4):
SCUBE1, SLC18A2, SLC18A1, LINC00261

Located in: gray matter of midbrain
